PD148565
Homo sapiens, Probes & Drugs

Targets (16):
- KLF5 (KLF transcription factor 5): cellular pActivity 6.44
- KDM4E (lysine demethylase 4E): biochemical pActivity 4.5
- TSHR (thyroid stimulating hormone receptor): biochemical pActivity 4.4
- ALDH1A1 (aldehyde dehydrogenase 1 family member A1): biochemical pActivity 4.6
- FFP: biochemical pActivity 4.34
- PHKA2 (phosphorylase kinase regulatory subunit alpha 2): biochemical pActivity 4.85
- HSD17B10 (hydroxysteroid 17-beta dehydrogenase 10): biochemical pActivity 4.5
- PKM (pyruvate kinase M1/2): biochemical pActivity 4.5
- LEF: biochemical pActivity 5.5
- RORC (RAR related orphan receptor C): biochemical pActivity 5.72
- LMNA (lamin A/C): biochemical pActivity 4.55
- RAB9A (RAB9A, member RAS oncogene family): biochemical pActivity 6.0
- HPGD (15-hydroxyprostaglandin dehydrogenase): biochemical pActivity 4.5
- FTL (ferritin light chain): biochemical pActivity 5.2
- TP53 (tumor protein p53): biochemical pActivity 5.65
- MAPT (microtubule associated protein tau): biochemical pActivity 6.2
